# NCI-H1417

Organism: Homo sapiens
Source: Harmonizome dataset COSMIC Cell Line Gene Mutation Profiles
Set type: cell line
Association: gene-cell line associations by mutation of gene in cell line
Measurement: gene mutation by data aggregation

disease: carcinoma; classic small cell lung cancer (Cell Line Ontology, CLO_0007994)

Genes (539):
ABAT, ABCC12, ABCC8, ACADL, ACADM, ACE, ACRBP, ACSM2B, ACTL7A, ACTRT1, ACVR2B, ADAM12, ADAMTS20, ADAMTS8, ADAMTSL1, ADGRF3, ADGRG2, ADGRV1, AGTPBP1, AHNAK2, AKAP4, AKAP6, AKR1C3, AMDHD1, AMOT,
AMPD1, AMPH, ANKRD29, ANOS1, AP1B1, AP3B2, APIP, APOC3, APOL4, ARAF, ARHGAP33, ART4, ASH1L, ASPM, ATP10B, ATP13A1, ATP13A3, ATP13A5, ATP8B1, ATRN, AXL, B2M, B4GALT4, BEX1, BICD1,
BNC1, BPNT1, BRAT1, BRINP3, CA4, CARD6, CASK, CASP14, CCDC136, CCDC144A, CCDC150, CCDC88C, CCNB2, CD163L1, CD34, CD93, CDCP1, CDH13, CDH18, CDK15, CDK5RAP2, CDKL5, CELSR3, CENPB, CEP162,
CEP57L1, CEP63, CEP85L, CEP89, CERS5, CFAP36, CFAP91, CHD1, CHIT1, CHL1, CHMP6, CHRD, CHRM5, CKM, CLCA2, CLCN7, CLDN17, CNEP1R1, CNGA1, CNOT4, CNTN1, COL11A1, COL14A1, COL24A1, COL4A3,
COL4A6, COL6A2, COL8A1, CPT1C, CREG1, CSMD2, CSPG4, CTHRC1, CTSG, CXCR5, CYFIP2, CYP26B1, DAAM2, DAB2, DCAF12L1, DCC, DCLK3, DCSTAMP, DDX17, DDX19B, DHDDS, DHRS2, DHX36, DHX58, DIDO1,
DISP3, DLGAP2, DLGAP4, DNAH1, DNAH17, DNAH5, DNAI4, DNAJA1P5, DPP8, DRD1, DYNC2H1, DYRK1A, EBF2, EEF2, EFCAB5, EIF3B, EIF4G1, ELF4, ENAM, ENPEP, EPB41, EPG5, EPHA6, EPHB1, EPHB6,
EPPK1, EPRS1, ETV3, EVA1A, EVI5L, FAM120B, FAM167B, FAM171A1, FAM174B, FAM234A, FAM3A, FAM81B, FAM8A1, FANCG, FBXO24, FBXO41, FCGBP, FCHO1, FCSK, FGF13, FGL2, FLG2, FLNA, FMR1NB, FRG2C,
FRK, FRMPD4, FRY, FTH1P19, FUNDC2, FZD2, G6PC1, GABBR1, GABRA3, GABRG1, GALNT17, GDAP1, GGTLC1, GIMAP1, GKN1, GLB1L3, GLP2R, GOLGA6L10, GP1BA, GPR15, GRIN3A, GRM4, GSDME, GSG1, H2AC6,
HAP1, HCAR2, HHIPL1, HLA-B, HLA-G, HMCN1, HMGCS2, HNRNPA1P16, HNRNPK, HOMEZ, HOXC8, HUWE1, HYDIN, ICOS, IFIH1, IFT122, IFT70A, IGBP1, IGSF1, IGSF22, IKBIP, IL27RA, ILDR1, INPP4B, IQGAP2,
ITGA4, ITGAD, ITGB4, ITPR1, JAM3, KCNA4, KCND1, KCNH8, KEAP1, KIAA1671, KIF1B, KIF27, KIR2DL4, KIR2DS4, KIRREL3, KLC4, KLF5, KLK8, KRT38, KRT6C, KRT83, KRTAP10-7, KRTAP16-1, KRTAP4-6, KRTAP5-7,
KRTAP9-1, KTN1, L1CAM, LAMC3, LIMCH1, LIN7C, LIPE, LMF1, LPAR4, LRFN2, LRIG1, LRP1B, LRRC56, LTBP2, LY9, MAEL, MAGEA6, MAGEB17, MAGEB2, MAGEC1, MAGEC3, MAGEE2, MAGI1, MAGI3, MAOA,
MAP2K4, MAP3K14, MAP3K15, MAP3K19, MAP4K4, MAST3, MBTPS1, MCM7, MCRIP2, MDC1, MERTK, MGAT5B, MKLN1, MMD, MMP12, MROH2A, MSS51, MTMR1, MTMR8, MUC16, MUC17, MUC4, MUC5AC, MUC5B, MVD,
MYCBP2, MYH11, MYLK, MYO18B, MYO1A, MYO3A, MYT1, MYT1L, NAMPTP1, NBPF10, NCAPD2, NDFIP1, NGRN, NHP2, NIBAN1, NID2, NKAPL, NLGN4X, NLRC5, NLRP12, NLRP2, NOS1, NPHP4, NPR1, NPSR1,
NRROS, NTNG1, NUP155, OAS3, OBSCN, OIT3, OLFML2A, OR10J3, OR10T2, OR13J1, OR14J1, OR2L3, OR2M7, OR2T33, OR4D1, OR52E4, OR52E6, OR52J3, OR5L2, OR5M9, OR8U1, ORC1, OSBP, OTUD6A, OTULIN,
PACS1, PAGE3, PALLD, PARP11, PARVG, PATE1, PCDH18, PCDHA5, PCDHB13, PCDHB4, PCED1B, PCF11, PCLAF, PCSK2, PDGFRA, PDS5B, PDXP, PDZRN4, PHEX, PHF24, PIGN, PIGV, PKD1L3, PKHD1, PKHD1L1,
PKP1, PLA1A, PLEKHN1, PLOD3, PLXNB2, PNPLA3, POLA1, POM121, POM121L12, POTEC, POTEJ, POU2F2, PPFIBP1, PPP1R15B, PRG4, PRKAB1, PRR23A, PRR5L, PRRC2B, PSG2, PSMD13, PTCD1, PTCHD4, PTPRU, PXDNL,
PYHIN1, PZP, RACGAP1, RAD51D, RASSF9, RB1, RFX4, RHPN1, RIF1, RIMBP2, RIOX2, RNASEL, RNF151, RNF213, RSPO2, RTL4, RYR3, SAGE1, SAMD4A, SCEL, SCGN, SCN5A, SDK1, SELE, SERPINA1,
SERPINB13, SESN2, SETD1A, SETX, SFMBT2, SGSM2, SHMT2, SIPA1L1, SKIC2, SLAMF6, SLC12A3, SLC15A3, SLC16A2, SLC20A2, SLC22A6, SLC25A34, SLC25A45, SLC26A1, SLC26A3, SLC30A3, SLC35C1, SLC35F1, SLC6A5, SLITRK2, SMC4,
SMG5, SMTN, SNAP91, SNX12, SORBS2, SPAG16, SPATA31A6, SPECC1, SPECC1L, SRGAP2, SRP68, SRPX, SSBP4, SSX4, STAB2, STXBP5, SUCNR1, SULT1B1, SYCP1, SYNE2, SZT2, TAF1A, TBC1D10B, TBC1D21, TCP10L,
TDRD9, TEK, TENM1, TEP1, TFCP2, TFCP2L1, TGIF1, TGM2, TIAM1, TIMP3, TM2D1, TMEM132D, TMEM35A, TMEM47, TMEM71, TNXB, TONSL, TP53, TRH, TRHDE, TRO, TRUB1, TSHR, TSPYL6, TSR1,
TTN, TYK2, TYRP1, UGT1A1, UNC79, USH1C, USH2A, USP3, USP48, VIPR2, WDR27, WDR90, WNK3, XAB2, XK, XYLT1, YDJC, ZBTB20, ZCCHC13, ZDHHC16, ZDHHC23, ZHX1, ZHX3, ZMYM3, ZNF185,
ZNF221, ZNF283, ZNF345, ZNF462, ZNF521, ZNF630, ZNF729, ZNF736, ZNF789, ZNF860, ZNF91, ZNF99, ZP4, ZSCAN12
